microRNA set: ETV5
Species: Homo sapiens
Database: miEAA, miRTarBase mature

microRNAs (11):
- hsa-miR-1291
- hsa-miR-1539
- hsa-miR-200b-3p
- hsa-miR-3173-5p
- hsa-miR-335-5p
- hsa-miR-4453
- hsa-miR-4538
- hsa-miR-5689
- hsa-miR-6775-3p
- hsa-miR-6799-3p
- hsa-miR-7150
